Disease: Wilson disease
Species: Drosophila melanogaster
Database: Alliance of Genome Resources disease annotations
Description: A metal metabolism disease that is characterized by excess copper stored in various body tissues, particularly the liver, brain, and corneas of the eyes.
Identifier: DOID:893
Synonyms: cerebral pseudoscleroses; cerebral pseudosclerosis; copper storage disease; hepatic form of Wilson disease; Hepatocerebral Degeneration; hepatocerebral degenerations
Parent terms: is a liver disease; is a movement disease; is a basal ganglia disease; is a metal metabolism disorder; is a Nervous System Heredodegenerative Disorders; is a Metabolic Brain Diseases, Inborn
Evidence codes: IEA electronic annotation

Associated genes (17):
- Cyp12a4 (Cytochrome P450 12a4): implicated via orthology, IEA based on Cyp27b1 (Rno)
- CG3376 (uncharacterized protein): implicated via orthology, IEA based on Smpd1 (Rno)
- Cyp12d1-d (Cytochrome P450 12d1 distal): implicated via orthology, IEA based on Cyp27b1 (Rno)
- Hmgcr (HMG Coenzyme A reductase): implicated via orthology, IEA based on Hmgcr (Rno)
- Cyp12a5 (Cytochrome P450 12a5): implicated via orthology, IEA based on Cyp27b1 (Rno)
- Cyp12b2 (Cytochrome P450 12b2): implicated via orthology, IEA based on Cyp27b1 (Rno)
- AnxB11 (Annexin B11): marker via orthology, IEA based on Anxa5 (Rno)
- Cyp12d1-p (Cytochrome P450 12d1 proximal): implicated via orthology, IEA based on Cyp27b1 (Rno)
- sad (shadow): implicated via orthology, IEA based on Cyp27b1 (Rno)
- Cyp301a1 (Cytochrome P450 301a1): implicated via orthology, IEA based on Cyp27b1 (Rno)
- AnxB10 (Annexin B10): marker via orthology, IEA based on Anxa5 (Rno)
- Cyp12c1 (Cytochrome P450 12c1): implicated via orthology, IEA based on Cyp27b1 (Rno)
- AnxB9 (Annexin B9): marker via orthology, IEA based on Anxa5 (Rno)
- ATP7 (ATP7): marker via orthology, IEA based on Atp7a (Rno) | implicated via orthology, IEA based on ATP7B (Hsa), Atp7b (Mmu), Atp7b (Rno), CCC2 (Sce)
- Cyp49a1 (Cytochrome P450 49a1): implicated via orthology, IEA based on Cyp27b1 (Rno)
- Ctr1B (Copper transporter 1B): implicated, CEA (P{UAS-Ctr1B.FLAG}unspecified) PMID:25322772
- Cyp12e1 (Cytochrome P450 12e1): implicated via orthology, IEA based on Cyp27b1 (Rno)
